Compounds and their targets, Probes & Drugs
Organism: Homo sapiens

WAY-336502: POLB (biochemical pActivity 4.35); LMNA (biochemical pActivity 4.45)
PD229322: POLB (biochemical pActivity 4.35); LMNA (biochemical pActivity 4.45)
PD227103: POLB (biochemical pActivity 4.35); LMNA (biochemical pActivity 4.6)
PD226635: POLB (biochemical pActivity 4.35); LMNA (biochemical pActivity 5.2); RXFP1 (biochemical pActivity 4.4)
PD232048: POLB (biochemical pActivity 4.35); TP53 (biochemical pActivity 5.8); LMNA (biochemical pActivity 4.7)
Rhodblock 6: POLB (biochemical pActivity 4.4)
PD226655: POLB (biochemical pActivity 4.4)
PD226747: POLB (biochemical pActivity 4.4)
PD229188: POLB (biochemical pActivity 4.4)
PD230628: POLB (biochemical pActivity 4.4)
PD230765: POLB (biochemical pActivity 4.4)
PD231134: POLB (biochemical pActivity 4.4)
PD231143: POLB (biochemical pActivity 4.4)
PD232761: POLB (biochemical pActivity 4.4)
PD233641: POLB (biochemical pActivity 4.4)
WAY-353559: POLB (biochemical pActivity 4.4); ALDH1A1 (biochemical pActivity 4.65)
WAY-630079: POLB (biochemical pActivity 4.4); FTL (biochemical pActivity 4.7); NR4A1 (biochemical pActivity 4.4)
WAY-341352: POLB (biochemical pActivity 4.4); LMNA (biochemical pActivity 4.9)
PD233826: POLB (biochemical pActivity 4.4); MAPT (biochemical pActivity 4.5)
PD233903: POLB (biochemical pActivity 4.4); RORC (biochemical pActivity 5.78); AMPC (biochemical pActivity 6.25)
PD229326: POLB (biochemical pActivity 4.4); TGR (biochemical pActivity 5.0)
PD230678: POLB (biochemical pActivity 4.4); TP53 (biochemical pActivity 4.6); TGR (biochemical pActivity 4.9)
PD226795: POLB (biochemical pActivity 4.4); TP53 (biochemical pActivity 7.6)
PD228699: POLB (biochemical pActivity 4.4); TSHR (biochemical pActivity 4.4)
CL-47345: POLB (biochemical pActivity 4.45)
PD231995: POLB (biochemical pActivity 4.45)
PD226224: POLB (biochemical pActivity 4.45); FTL (biochemical pActivity 4.25)
Methyl N-methylanthranilate: POLB (biochemical pActivity 4.45); KDM4E (biochemical pActivity 4.65)
PD233120: POLB (biochemical pActivity 4.5)
WAY-229990: POLB (biochemical pActivity 4.5); ALDH1A1 (biochemical pActivity 4.6)
PD230881: POLB (biochemical pActivity 4.55)
PD231264: POLB (biochemical pActivity 4.55)
PD231322: POLB (biochemical pActivity 4.55)
WAY-311052: POLB (biochemical pActivity 4.55); ALDH1A1 (biochemical pActivity 4.6)
WAY-310673: POLB (biochemical pActivity 4.55); GRK2 (biochemical pActivity 5.57); CTDSP1 (biochemical pActivity 5.19)
PD232610: POLB (biochemical pActivity 4.55); KMT2A (biochemical pActivity 4.5); MEN1 (biochemical pActivity 4.5)
PD229606: POLB (biochemical pActivity 4.55); TSHR (biochemical pActivity 4.6)
fumonisin B1: POLB (biochemical pActivity 4.6)
WAY-348838: POLB (biochemical pActivity 4.6); FTL (biochemical pActivity 4.65); ESR1 (biochemical pActivity 4.77)
WAY-625254: POLB (biochemical pActivity 4.6); MAPT (biochemical pActivity 4.5)
